microRNA set: Stat5a
Species: Mus musculus
Database: miEAA, TransmiR Transcription factors precursor

microRNAs (479):
mmu-let-7a-2, mmu-let-7b, mmu-let-7c-2, mmu-let-7f-2, mmu-let-7g, mmu-let-7k, mmu-mir-100, mmu-mir-101a, mmu-mir-101c, mmu-mir-103-1, mmu-mir-103-2, mmu-mir-107, mmu-mir-10b, mmu-mir-1192, mmu-mir-1195, mmu-mir-12178, mmu-mir-12180, mmu-mir-12181, mmu-mir-12182, mmu-mir-12183, mmu-mir-12184, mmu-mir-12185, mmu-mir-12186, mmu-mir-12187, mmu-mir-12188,
mmu-mir-12191, mmu-mir-12192, mmu-mir-12194, mmu-mir-12196, mmu-mir-12197, mmu-mir-12198, mmu-mir-122, mmu-mir-12201, mmu-mir-12203, mmu-mir-12204, mmu-mir-12205, mmu-mir-122b, mmu-mir-126b, mmu-mir-128-1, mmu-mir-129-1, mmu-mir-1291, mmu-mir-1306, mmu-mir-130c, mmu-mir-132, mmu-mir-138-2, mmu-mir-139, mmu-mir-142a, mmu-mir-143, mmu-mir-145a, mmu-mir-146b,
mmu-mir-147, mmu-mir-148a, mmu-mir-148b, mmu-mir-149, mmu-mir-151, mmu-mir-155, mmu-mir-15b, mmu-mir-16-2, mmu-mir-17, mmu-mir-182, mmu-mir-183, mmu-mir-1843a, mmu-mir-185, mmu-mir-186, mmu-mir-1893, mmu-mir-1894, mmu-mir-1898, mmu-mir-18a, mmu-mir-1902, mmu-mir-1903, mmu-mir-1904, mmu-mir-1907, mmu-mir-1927, mmu-mir-1929, mmu-mir-1930,
mmu-mir-1931, mmu-mir-1933, mmu-mir-1934, mmu-mir-1936, mmu-mir-1938, mmu-mir-193b, mmu-mir-1942, mmu-mir-1943, mmu-mir-1945, mmu-mir-1946b, mmu-mir-1947, mmu-mir-1948, mmu-mir-1951, mmu-mir-1953, mmu-mir-1956, mmu-mir-1958, mmu-mir-195a, mmu-mir-1961, mmu-mir-1964, mmu-mir-196b, mmu-mir-1970c, mmu-mir-1981, mmu-mir-1982, mmu-mir-199a-1, mmu-mir-199a-2,
mmu-mir-19a, mmu-mir-19b-1, mmu-mir-1a-2, mmu-mir-200a, mmu-mir-200b, mmu-mir-207, mmu-mir-20a, mmu-mir-212, mmu-mir-2139, mmu-mir-214, mmu-mir-219a-1, mmu-mir-219c, mmu-mir-21a, mmu-mir-22, mmu-mir-23a, mmu-mir-23b, mmu-mir-24-1, mmu-mir-24-2, mmu-mir-26b, mmu-mir-27a, mmu-mir-27b, mmu-mir-28a, mmu-mir-28c, mmu-mir-29a, mmu-mir-29b-1,
mmu-mir-29b-2, mmu-mir-29c, mmu-mir-301a, mmu-mir-3058, mmu-mir-3060, mmu-mir-3061, mmu-mir-3064, mmu-mir-3068, mmu-mir-3069, mmu-mir-3074-1, mmu-mir-3076, mmu-mir-3077, mmu-mir-3079, mmu-mir-3083b, mmu-mir-3084-1, mmu-mir-3084-2, mmu-mir-3087, mmu-mir-3089, mmu-mir-3091, mmu-mir-3092, mmu-mir-3093, mmu-mir-30c-1, mmu-mir-30d, mmu-mir-30e, mmu-mir-31,
mmu-mir-3102, mmu-mir-3103, mmu-mir-3108, mmu-mir-3113, mmu-mir-33, mmu-mir-331, mmu-mir-339, mmu-mir-340, mmu-mir-342, mmu-mir-343, mmu-mir-345, mmu-mir-3473c, mmu-mir-3473d, mmu-mir-3473e, mmu-mir-3473f, mmu-mir-3473g, mmu-mir-34b, mmu-mir-34c, mmu-mir-3547, mmu-mir-3569, mmu-mir-3572, mmu-mir-361, mmu-mir-3618, mmu-mir-365-1, mmu-mir-378a,
mmu-mir-3968, mmu-mir-423, mmu-mir-429, mmu-mir-450a-1, mmu-mir-450a-2, mmu-mir-450b, mmu-mir-455, mmu-mir-466q, mmu-mir-483, mmu-mir-484, mmu-mir-486a, mmu-mir-491, mmu-mir-497a, mmu-mir-497b, mmu-mir-499, mmu-mir-5101, mmu-mir-5103, mmu-mir-5104, mmu-mir-5104b, mmu-mir-5106, mmu-mir-5107, mmu-mir-511, mmu-mir-5113, mmu-mir-5114, mmu-mir-5116,
mmu-mir-5121, mmu-mir-5122, mmu-mir-5123, mmu-mir-5125, mmu-mir-5127, mmu-mir-5128, mmu-mir-5130, mmu-mir-5131, mmu-mir-5132, mmu-mir-5134, mmu-mir-5136, mmu-mir-542, mmu-mir-5618, mmu-mir-5619, mmu-mir-5620, mmu-mir-5622, mmu-mir-5623, mmu-mir-5625, mmu-mir-5627, mmu-mir-5710, mmu-mir-574, mmu-mir-592, mmu-mir-615, mmu-mir-6236, mmu-mir-6344,
mmu-mir-6345, mmu-mir-6361, mmu-mir-6365, mmu-mir-6369, mmu-mir-6371, mmu-mir-6374, mmu-mir-6377, mmu-mir-6385, mmu-mir-6386, mmu-mir-6387, mmu-mir-6391, mmu-mir-6392, mmu-mir-6394, mmu-mir-6399, mmu-mir-6407, mmu-mir-6417, mmu-mir-6418, mmu-mir-6420, mmu-mir-6516, mmu-mir-6537, mmu-mir-6539, mmu-mir-6541, mmu-mir-6546, mmu-mir-664, mmu-mir-671,
mmu-mir-6715, mmu-mir-674, mmu-mir-677, mmu-mir-680-1, mmu-mir-681, mmu-mir-686, mmu-mir-687, mmu-mir-688, mmu-mir-6896, mmu-mir-6897, mmu-mir-6898, mmu-mir-6899, mmu-mir-6902, mmu-mir-6905, mmu-mir-6907, mmu-mir-6908, mmu-mir-6909, mmu-mir-6910, mmu-mir-6911, mmu-mir-6912, mmu-mir-6913, mmu-mir-6916, mmu-mir-6917, mmu-mir-6919, mmu-mir-692-1,
mmu-mir-692-2, mmu-mir-692-3, mmu-mir-6920, mmu-mir-6921, mmu-mir-6922, mmu-mir-6924, mmu-mir-6926, mmu-mir-6927, mmu-mir-6928, mmu-mir-6929, mmu-mir-6931, mmu-mir-6932, mmu-mir-6933, mmu-mir-6935, mmu-mir-6939, mmu-mir-6945, mmu-mir-6946, mmu-mir-6947, mmu-mir-6948, mmu-mir-695, mmu-mir-6950, mmu-mir-6951, mmu-mir-6952, mmu-mir-6955, mmu-mir-6956,
mmu-mir-6957, mmu-mir-6958, mmu-mir-6959, mmu-mir-6960, mmu-mir-6962, mmu-mir-6964, mmu-mir-6965, mmu-mir-6966, mmu-mir-6967-1, mmu-mir-6967-2, mmu-mir-697, mmu-mir-6970, mmu-mir-6971, mmu-mir-6972, mmu-mir-6973a, mmu-mir-6974, mmu-mir-6975, mmu-mir-6976, mmu-mir-6978, mmu-mir-6979, mmu-mir-698, mmu-mir-6982, mmu-mir-6987, mmu-mir-6988, mmu-mir-6989,
mmu-mir-6993, mmu-mir-6994, mmu-mir-6995, mmu-mir-6996, mmu-mir-6997, mmu-mir-6998, mmu-mir-6999, mmu-mir-700, mmu-mir-7001, mmu-mir-7002, mmu-mir-7003, mmu-mir-7009, mmu-mir-7011, mmu-mir-7012, mmu-mir-7013, mmu-mir-7014, mmu-mir-7015, mmu-mir-7017, mmu-mir-7019, mmu-mir-702, mmu-mir-7021, mmu-mir-7022, mmu-mir-7023, mmu-mir-7024, mmu-mir-7026,
mmu-mir-7027, mmu-mir-7028, mmu-mir-7030, mmu-mir-7031, mmu-mir-7032, mmu-mir-7036a, mmu-mir-7037, mmu-mir-7038, mmu-mir-7039, mmu-mir-704, mmu-mir-7042, mmu-mir-7043, mmu-mir-7046, mmu-mir-7048, mmu-mir-7049, mmu-mir-705, mmu-mir-7050, mmu-mir-7051, mmu-mir-7052, mmu-mir-7053, mmu-mir-7054, mmu-mir-7056, mmu-mir-7058, mmu-mir-7059, mmu-mir-706,
mmu-mir-7060, mmu-mir-7061, mmu-mir-7062, mmu-mir-7064, mmu-mir-7065, mmu-mir-7069, mmu-mir-707, mmu-mir-7070, mmu-mir-7073, mmu-mir-7074, mmu-mir-7075, mmu-mir-7078, mmu-mir-7079, mmu-mir-708, mmu-mir-7080, mmu-mir-7081, mmu-mir-7082, mmu-mir-7084, mmu-mir-7086, mmu-mir-7087, mmu-mir-7088, mmu-mir-7089, mmu-mir-709, mmu-mir-7090, mmu-mir-718,
mmu-mir-719, mmu-mir-7212, mmu-mir-7213, mmu-mir-7219, mmu-mir-7220, mmu-mir-7225, mmu-mir-7226, mmu-mir-7227, mmu-mir-7236, mmu-mir-7237, mmu-mir-744, mmu-mir-760, mmu-mir-761, mmu-mir-7646, mmu-mir-7647, mmu-mir-7648, mmu-mir-7649, mmu-mir-7650, mmu-mir-7653, mmu-mir-7654, mmu-mir-7655, mmu-mir-7656, mmu-mir-7657, mmu-mir-7658, mmu-mir-7659,
mmu-mir-7660, mmu-mir-7661, mmu-mir-7662, mmu-mir-7663, mmu-mir-7664, mmu-mir-7665, mmu-mir-7667, mmu-mir-7670, mmu-mir-7671, mmu-mir-7672, mmu-mir-7675, mmu-mir-7676-1, mmu-mir-7676-2, mmu-mir-7678, mmu-mir-7681, mmu-mir-7682, mmu-mir-7683, mmu-mir-7687, mmu-mir-7a-1, mmu-mir-7b, mmu-mir-802, mmu-mir-8092, mmu-mir-8093, mmu-mir-8094, mmu-mir-8095,
mmu-mir-8096, mmu-mir-8097, mmu-mir-8098, mmu-mir-8099-1, mmu-mir-8100, mmu-mir-8101, mmu-mir-8102, mmu-mir-8103, mmu-mir-8105, mmu-mir-8106, mmu-mir-8107, mmu-mir-8108, mmu-mir-8110, mmu-mir-8112, mmu-mir-8113, mmu-mir-8114, mmu-mir-8115, mmu-mir-8118, mmu-mir-8119, mmu-mir-8120, mmu-mir-872, mmu-mir-877, mmu-mir-9-1, mmu-mir-9-2, mmu-mir-92a-1,
mmu-mir-92b, mmu-mir-96, mmu-mir-9769, mmu-mir-98
